ADAVOSERTIB
Homo sapiens, Harmonizome dataset DGIdb Drug Targets 2026

Link: https://dgidb.org/results?searchType=drug&searchTerms=ADAVOSERTIB
Set type: drug
Association: protein-drug associations by data aggregation and curation
Measurement: association by data aggregation

Genes (28):
WEE1, FBXW7, TP53, NRAS, KIT, NEK2, IKBKE, TBK1, CSNK1A1, TNK2, PAK4, PRKCQ, TYRO3, TAOK1, MAP4K5, PTK2, PRKD3, MAP4K4, FYN, LRRK2, CLK4, SYK, CDK5, LCK, ABL1,
JAK3, JAK2, YES1
